Compounds and their targets, Probes & Drugs
Organism: Homo sapiens

PD186885: HDAC2 (biochemical pActivity 6.68)
PD186769: HDAC2 (biochemical pActivity 6.75)
N-(4-hydroxybiphenyl-3-yl)benzamide: HDAC2 (biochemical pActivity 6.7; cellular pActivity 6.7); HDAC1 (biochemical pActivity 7.24; cellular pActivity 7.24)
PD084073: HDAC2 (biochemical pActivity 6.98); HDAC1 (biochemical pActivity 8.11)
EVP-0334: HDAC2 (biochemical pActivity 7.27); HDAC3 (biochemical pActivity 8.15); HDAC1 (biochemical pActivity 7.25)
BRD-K66532283: HDAC2 (biochemical pActivity 7.3); HDAC1 (biochemical pActivity 7.3); HDAC3 (biochemical pActivity 5.52)
BRD2492: HDAC2 (biochemical pActivity 7.78); HDAC3 (biochemical pActivity 5.26); HDAC1 (biochemical pActivity 8.61)
HDAC1/2-IN-3: HDAC2 (biochemical pActivity 8.3)
CARM1/HDAC2-IN-1: HDAC2 (biochemical pActivity 8.39); CARM1 (biochemical pActivity 8.43)
PD083802: HDAC2 (biochemical pActivity 9.38); HDAC8 (biochemical pActivity 7.72); HDAC4 (biochemical pActivity 6.74)
PD081975: HDAC2 (biochemical pActivity 9.64); HDAC8 (biochemical pActivity 8.66); HDAC4 (biochemical pActivity 7.23)
JPS036: HDAC2 (cellular pActivity 4.55); HDAC3 (cellular pActivity 5.68); HDAC1 (cellular pActivity 4.21)
PD187443: HDAC2 (cellular pActivity 5.73)
PD134141: HDAC2 (cellular pActivity 5.78); HDAC1 (cellular pActivity 5.8); HDAC6 (cellular pActivity 7.38)
PD134144: HDAC2 (cellular pActivity 5.79); HDAC1 (cellular pActivity 5.82); HDAC6 (cellular pActivity 7.05)
PD134151: HDAC2 (cellular pActivity 5.84); HDAC1 (cellular pActivity 5.7); HDAC6 (cellular pActivity 7.97)
PD134145: HDAC2 (cellular pActivity 5.87); HDAC1 (cellular pActivity 5.73); HDAC6 (cellular pActivity 7.07)
PD134147: HDAC2 (cellular pActivity 5.95); HDAC1 (cellular pActivity 5.65); HDAC6 (cellular pActivity 7.37)
PD134152: HDAC2 (cellular pActivity 5.98); HDAC1 (cellular pActivity 6.2); HDAC6 (cellular pActivity 8.07)
PD134150: HDAC2 (cellular pActivity 6.01); HDAC1 (cellular pActivity 5.71); HDAC6 (cellular pActivity 7.78)
HD-TAC5: HDAC2 (cellular pActivity 6.12); HDAC3 (cellular pActivity 6.48)
PD182419: HDAC2 (cellular pActivity 6.14)
PD180018: HDAC2 (cellular pActivity 6.3)
PD180028: HDAC2 (cellular pActivity 6.3)
PD187257: HDAC2 (cellular pActivity 6.3)
PD187258: HDAC2 (cellular pActivity 6.3)
N8,2-dihydroxy-N1-phenyloctanediamide: HDAC2 (cellular pActivity 6.3)
PD187261: HDAC2 (cellular pActivity 6.3)
PD186772: HDAC2 (cellular pActivity 6.41); HDAC3 (cellular pActivity 5.14); HDAC1 (biochemical pActivity 7.19; cellular pActivity 7.19)
PD187444: HDAC2 (cellular pActivity 6.48)
NN-390: HDAC2 (cellular pActivity 6.5); HDAC6 (cellular pActivity 8.3)
PD216191: HDAC2 (cellular pActivity 6.92); HDAC3 (cellular pActivity 7.15); HDAC1 (cellular pActivity 6.39)
KPZ560: HDAC2 (cellular pActivity 7.69); HDAC1 (cellular pActivity 7.92)
BRD-K11533227: HDAC3 (biochemical pActivity 4.76); HDAC1 (biochemical pActivity 7.3); HDAC2 (biochemical pActivity 7.3)
PD082738: HDAC3 (biochemical pActivity 5.49; cellular pActivity 5.5); HDAC1 (cellular pActivity 7.92)
BRD4884: HDAC3 (biochemical pActivity 5.68); HDAC1 (biochemical pActivity 7.3; cellular pActivity 7.31); HDAC2 (biochemical pActivity 7.3; cellular pActivity 7.21)
HDAC3-IN-T247: HDAC3 (biochemical pActivity 6.62); NCOR1 (biochemical pActivity 6.62); HDAC1 (biochemical pActivity 5.34; cellular pActivity 4.72)
Repligen 136: HDAC3 (biochemical pActivity 7.02); NCOR2 (biochemical pActivity 7.02); HDAC1 (biochemical pActivity 5.09)
CBHA: HDAC3 (biochemical pActivity 7.16); HDAC1 (biochemical pActivity 8.0)
PD082011: HDAC3 (cellular pActivity 4.71); HDAC1 (cellular pActivity 7.89)
